NECTIN2 (Homo sapiens): relations recorded in curated interaction databases

NECTIN2 interacts with AFDN (IntAct/BioGRID/HPRD) [PMID 10225955, 10617658, 10733589, 15811349, 23750010, 34079125]; AKAP12 (IntAct/BioGRID) [PMID 27173435]; ALOXE3 (IntAct/BioGRID) [PMID 28514442, 33961781]; APEX1 (BioGRID) [PMID 28986522]; APOD (IntAct/BioGRID) [PMID 28514442, 33961781]; ARF6 (BioGRID) [PMID 34079125, 35844135]; ARL1 (BioGRID) [PMID 35844135]; ARL13B (BioGRID) [PMID 35844135]; ARL14 (BioGRID) [PMID 35844135]; ARL15 (BioGRID) [PMID 35844135]; ARL4C (BioGRID) [PMID 35844135]; ATG16L1 (BioGRID) [PMID 37689310]; ATP5MF (IntAct/BioGRID/HPRD) [PMID 16169070]; B3GAT1 (BioGRID) [PMID 34079125]; BRICD5 (BioGRID) [PMID 33961781]; BTBD1 (IntAct/BioGRID) [PMID 28514442, 33961781]; C11orf52 (BioGRID) [PMID 34079125]; CANX (BioGRID) [PMID 35271311]; CAV1 (BioGRID) [PMID 34079125]; CD226 (IntAct/BioGRID/HPRD) [PMID 12913096, 21982860]; CD81 (IntAct) [PMID 32900848]; CDC42 (BioGRID) [PMID 31871319]; CDH1 (BioGRID) [PMID 25468996]; CEACAM21 (BioGRID) [PMID 26186194]; CFTR (IntAct) [PMID 36012204].
NECTIN2 interacts with CLEC4A (BioGRID) [PMID 33961781]; CST11 (BioGRID) [PMID 33961781]; CTDSPL (IntAct/BioGRID) [PMID 27880917]; CXADR (BioGRID) [PMID 34079125]; CYSRT1 (IntAct/BioGRID) [PMID 32296183]; DBN1 (IntAct) [PMID 23750010]; DIRAS3 (BioGRID) [PMID 34079125]; DNAJC5 (IntAct/BioGRID) [PMID 29997244, 33957083]; DPP4 (BioGRID) [PMID 34709727]; DTX2 (BioGRID) [PMID 35198878]; DUS2 (IntAct/BioGRID) [PMID 21988832]; EBAG9 (BioGRID) [PMID 34079125]; ELOVL5 (BioGRID) [PMID 34079125]; EPB41L4A (BioGRID) [PMID 34079125]; FLOT1 (BioGRID) [PMID 34079125]; FUT9 (BioGRID) [PMID 26186194]; GJA1 (BioGRID) [PMID 34079125]; GJD3 (BioGRID) [PMID 34079125]; GP1BA (IntAct/BioGRID) [PMID 29997244]; HNRNPL (BioGRID) [PMID 28611215]; HOXA1 (IntAct/BioGRID) [PMID 32296183]; HPN (BioGRID) [PMID 33961781]; HRAS (IntAct/BioGRID) [PMID 30194290, 30442766, 30639242]; HSPA1A (BioGRID) [PMID 32687490]; HSPA1B (BioGRID) [PMID 32687490].
NECTIN2 interacts with HSPA7 (BioGRID) [PMID 32687490]; HVCN1 (BioGRID) [PMID 33961781]; KCNJ2 (IntAct) [PMID 32541000]; KCNK3 (IntAct) [PMID 36012204]; KRAS (IntAct/BioGRID) [PMID 30194290, 30442766, 30639242, 34079125]; KRTAP1-1 (IntAct/BioGRID) [PMID 32296183]; KRTAP1-3 (IntAct/BioGRID) [PMID 32296183]; KRTAP10-1 (BioGRID) [PMID 25416956]; KRTAP10-3 (BioGRID) [PMID 25416956]; KRTAP10-5 (IntAct/BioGRID) [PMID 25416956]; KRTAP10-7 (IntAct/BioGRID) [PMID 25416956]; KRTAP10-8 (IntAct/BioGRID) [PMID 32296183]; KRTAP12-2 (IntAct/BioGRID) [PMID 32296183]; KRTAP5-9 (IntAct/BioGRID) [PMID 25416956]; LAMP1 (IntAct/BioGRID) [PMID 29568061, 34079125]; LAMP3 (BioGRID) [PMID 34079125]; LAMTOR1 (BioGRID) [PMID 34079125]; LCE1C (IntAct/BioGRID) [PMID 32296183]; LCE2B (IntAct/BioGRID) [PMID 32296183]; LCE2C (IntAct/BioGRID) [PMID 32296183]; LCE5A (IntAct/BioGRID) [PMID 32296183]; LMBR1L (BioGRID) [PMID 31073040]; LYN (BioGRID) [PMID 34079125]; LYRM4 (IntAct/BioGRID) [PMID 21988832]; MAPK6 (IntAct/BioGRID) [PMID 21900206].
NECTIN2 interacts with MARCKS (BioGRID) [PMID 34079125]; MDFI (IntAct/BioGRID/HPRD) [PMID 16189514, 25416956, 32296183]; MEOX2 (BioGRID) [PMID 32296183]; NBPF19 (BioGRID) [PMID 32296183]; NECTIN3 (IntAct/DIP/BioGRID/HPRD) [PMID 12011057, 21982860, 22902367, 23758976, 26186194, 28514442 and 1 more]; NECTIN4 (IntAct/BioGRID) [PMID 21982860]; NOTCH2NLA (IntAct/BioGRID) [PMID 25416956, 32296183]; NOTCH2NLC (IntAct) [PMID 32296183]; NR4A3 (IntAct/BioGRID) [PMID 32296183]; NRAS (IntAct/BioGRID) [PMID 30194290, 30442766, 30639242]; OCLN (BioGRID) [PMID 34079125]; P4HB (IntAct/BioGRID) [PMID 32296183]; PANK2 (IntAct/BioGRID) [PMID 28514442]; PARD3 (BioGRID) [PMID 34079125]; PICK1 (IntAct/BioGRID/HPRD) [PMID 15811349, 26186194, 28514442, 33961781]; PKHD1 (BioGRID) [PMID 34079125]; PLPPR4 (BioGRID) [PMID 33961781]; PRPH2 (BioGRID) [PMID 33961781]; PVR (BioGRID) [PMID 33961781]; RAB11A (BioGRID) [PMID 34079125, 37232246]; RAB25 (BioGRID) [PMID 37232246]; RAB2A (BioGRID) [PMID 34079125]; RAB35 (BioGRID) [PMID 34079125]; RAB4A (BioGRID) [PMID 34079125]; RAB5A (BioGRID) [PMID 34079125].
NECTIN2 interacts with RAB5C (BioGRID) [PMID 34079125]; RAB7A (BioGRID) [PMID 34432599]; RAB9A (BioGRID) [PMID 34079125]; RAC1 (BioGRID) [PMID 31871319]; RAC2 (BioGRID) [PMID 31871319]; RAC3 (BioGRID) [PMID 31871319]; RARS1 (IntAct/BioGRID) [PMID 28514442, 33961781]; RGS20 (IntAct/BioGRID) [PMID 32296183]; RHOA (BioGRID) [PMID 31871319]; RHOB (BioGRID) [PMID 31871319, 34079125]; RHOC (BioGRID) [PMID 31871319]; RHOD (BioGRID) [PMID 31871319]; RHOF (BioGRID) [PMID 31871319]; RHOG (BioGRID) [PMID 31871319]; RHOH (BioGRID) [PMID 31871319]; RHOJ (BioGRID) [PMID 31871319]; RHOQ (BioGRID) [PMID 31871319]; RHOU (BioGRID) [PMID 31871319]; RND2 (BioGRID) [PMID 31871319]; RND3 (BioGRID) [PMID 31871319]; RPS6KA2 (BioGRID) [PMID 31678930]; RSPH14 (BioGRID) [PMID 33961781]; RYK (BioGRID) [PMID 33961781]; SBSN (BioGRID) [PMID 33961781]; SERPINA12 (IntAct/BioGRID) [PMID 28514442, 33961781].
NECTIN2 interacts with SERPINA3 (BioGRID) [PMID 33961781]; SIAH1 (IntAct/BioGRID) [PMID 25416956]; SPAG6 (BioGRID) [PMID 33961781]; SSH1 (IntAct/BioGRID) [PMID 30021884]; ST14 (BioGRID) [PMID 33961781]; ST3GAL5 (BioGRID) [PMID 33961781]; STX4 (BioGRID) [PMID 34079125]; STX7 (BioGRID) [PMID 34079125]; SYPL2 (IntAct/BioGRID) [PMID 28514442, 33961781]; TBC1D22A (IntAct/BioGRID) [PMID 26186194, 28514442, 33961781]; TCF4 (IntAct/BioGRID) [PMID 32296183]; TGM1 (IntAct/BioGRID) [PMID 32296183]; TGOLN2 (BioGRID) [PMID 35696571]; TIGIT (IntAct/BioGRID) [PMID 21982860, 27978489, 28515320]; TJP2 (BioGRID) [PMID 34079125]; TMEM106A (BioGRID) [PMID 33961781]; TMEM17 (IntAct/BioGRID) [PMID 26638075]; TMEM216 (IntAct/BioGRID) [PMID 26638075]; TMEM30B (IntAct/BioGRID) [PMID 28514442, 33961781]; TMPRSS11B (BioGRID) [PMID 33961781, 34709727]; TMPRSS13 (BioGRID) [PMID 33961781]; TMT1A (BioGRID) [PMID 34079125]; TNFSF8 (BioGRID) [PMID 33961781]; TOMM22 (BioGRID) [PMID 31536960]; TRIM67 (BioGRID) [PMID 36215168].
NECTIN2 interacts with USP53 (IntAct/BioGRID) [PMID 21988832]; YWHAB (IntAct/BioGRID) [PMID 36931259]; YWHAG (IntAct/BioGRID) [PMID 36931259]; YWHAH (IntAct/BioGRID) [PMID 36931259]; YWHAQ (IntAct/BioGRID) [PMID 36931259]; YWHAZ (IntAct/BioGRID) [PMID 36931259]; ZFPL1 (BioGRID) [PMID 34079125].